Transcription factor: THAP10 (THAP domain containing 10)
Species: Homo sapiens
Database: ChEA3 tissue library, urinary
Content: genes co-expressed with the factor in samples of this tissue

Co-expressed genes (300):
ALKBH1, CENPQ, C9orf40, COPS3, BYSL, PLK1, PSMD3, TIGD3, DCLRE1B, CDCA5, TUBG1, TACC3, DAXX, DLX4, PTGES3, PPIL1, ASF1B, LRR1, XRCC6, ABT1, PSMB2, DNAAF5, FEN1, NCAPH, SLBP,
MAP6D1, UBR7, PCNA, MTFR2, SAE1, UBE2S, GTSE1, KHSRP, LRRC59, KPNA2, ERAL1, WBP11, MYBL2, USP39, PBK, CDC25C, STIP1, TCF19, MRM2, SKA2, STRAP, SNRPB, KIF4A, FKBPL, EIF4A3,
FOXD4, TK1, EID2, CCT7, GEMIN8P4, BCL2L12, XTBD1, HPRT1, DOLPP1, ZWINT, PPP4C, INTS14, CDC23, PRC1, TFDP1, PAQR4, LHX2, TRIP13, RFC2, KCTD5, MAD2L1BP, ZNF689, FZD9, RAN, SRP68,
POP7, HNRNPAB, CCT8, LMNB1, PCMT1, HCCS, ILF2, CDC6, GPRIN1, CKAP2, KIF2C, KIFBP, CDCA8, AATF, ZWILCH, POLE3, CNOT11, PIGW, NCAPD2, RPA1, C19orf73, SAAL1, HROB, CDX2, AURKA,
KIFC1, MCMBP, ALYREF, TOB2P1, EIF5A, SSRP1, VTA1, ADISSP, SNRPC, UBE2T, JPT2, GLO1, SKA3, FOXM1, GEMIN4, FARSA, TIMM23, MCM2, CDKN2C, CCT3, TCP1, CENPU, USP5, RRM1, RANGAP1,
BIRC5, RNASEH2A, BANF1, PRMT5, JPT1, RP11-977G19.10, SGTA, ULBP3, PA2G4, C17orf58, MRGBP, TMEM11, SAC3D1, RBM42, BAK1, GRK6, RPA2, RFXAP, UNG, MPV17L2, WNT10B, TAF5, ELK1, ERH, NKX3-2,
CCNB1, BORA, CDCA4, C22orf46P, AKT1S1, EIF4G1, MINPP1, DCTPP1, EI24, ISOC1, DHFR, CSE1L, FARSB, HMMR, NOC2L, KIF11, RP5-1028K7.3, MDH2, CHAF1A, CCNB2, CENPA, CDK4, ZNF408, PGAM1, KIF20A,
EFTUD2, SENP3, TMEM106C, PPP2R5D, PDXP, CMC4, PSMA4, MRPL10, RGS19, PRPS1, MRPL37, GMNN, BTF3L4P2, ZBTB9, CCNA2, GPKOW, EIF2AK1, TMEM198, HOXC13, ARF1, EIF3B, LRRC42, NT5C3B, FBL, DTL,
RAET1K, ATP23, SNRPA1, EPOP, IRAK1, PPM1G, MRPL45, LMNB2, DSCC1, NABP2, EDC3, E2F1, HIRIP3, ORC1, PPIH, TPI1P2, NOLC1, PARP1, BNIP1, CFAP119, CDC45, RPF1, CLP1, PDCD2L, RACGAP1,
RHNO1, CCDC87, PRMT6, DPH2, MRPL12, EIF4H, ENTR1, BUB1, LSM4, ABCF1, PPIA, ARMC6, BCCIP, RUMY4, MASTL, KNSTRN, NDC1, CDK1, CCT4, ICMT, UBE2C, SMG8, NCAPG2, JPH3, PCGF6,
MPP2, SNRPD3, GON7, MAPRE1, MCM7, PRRT4, TUBB, MCIDAS, NUDT5, CANT1, PSMC3IP, RHOQP1, PKMYT1, GAPDH, MCM4, ATIC, WDR5, MCM6, SF3A3, SNAP47, DDX54, CERS1, CALM3, TCOF1, ZW10,
CDKN3, ELOVL4, PREP, UBL7, DNAJC8, PSMD10, SPINDOC, EMD, AC004967.7, CCT6A, GLE1, GBX1, RAD54L, C10orf88, TEDC2, RAD51AP1, PHF5A, YTHDF1, CCT5, PTBP1, CMAS, DUSP14, POMGNT2, NKX2-8, B4GALT2
